XMD14-99
Homo sapiens, Probes & Drugs

Targets (6):
- CDK6 (cyclin dependent kinase 6): biochemical pActivity 5.81
- CDK4 (cyclin dependent kinase 4): biochemical pActivity 6.58
- CCNT1 (cyclin T1): biochemical pActivity 6.5
- CDK9 (cyclin dependent kinase 9): biochemical pActivity 6.5
- CCND1 (cyclin D1): biochemical pActivity 6.58
- CDK11A (cyclin dependent kinase 11A): biochemical pActivity 6.16; cellular pActivity 5.68
